Organism: Bos taurus
Source: Gene Ontology annotations
Aspect: biological process
Evidence codes: IEA electronic annotation

Genes annotated directly (1):
- NECTIN2 (nectin cell adhesion molecule 2): involved in, IEA

GO term: fusion of virus membrane with host plasma membrane
Fusion of a viral membrane with the host cell membrane during viral entry. Results in release of the virion contents into the cytoplasm.
Identifier: GO:0019064
Synonyms: viral envelope fusion with host cell membrane; viral envelope fusion with host membrane; viral envelope fusion with host plasma membrane
Parent terms: is a membrane fusion involved in viral entry into host cell; is a membrane fusion
